Organism: Mus musculus
Source: TFLink, small- and large-scale evidence (part 3 of 3)

Targets, continued:
Ptprc, Ptpre, Ptprj, Ptprk, Ptprm, Ptprq, Ptprs, Ptprz1, Ptrh2, Pts, Pttg1ip, Pum1, Pura, Purb, Purg, Pus1, Pvr, Pwp2, Pwwp2a, Pwwp3a, Pwwp3b, Pxk, Pxmp2, Pxmp4, Pxn,
Pxylp1, Pycr2, Pycr3, Pygb, Pygl, Pygm, Pygo2, Pym1, Pyroxd1, Pyroxd2, Qars1, Qki, Qpctl, Qrsl1, Qser1, Qsox1, Qtgal, Qtman, Qtrt2, R3hcc1l, R3hdm1, R3hdm2, Rab10, Rab11a, Rab11b,
Rab11fip1, Rab11fip2, Rab11fip3, Rab11fip5, Rab12, Rab13, Rab14, Rab18, Rab1a, Rab1b, Rab20, Rab21, Rab23, Rab26, Rab28, Rab2b, Rab31, Rab34, Rab35, Rab36, Rab37, Rab39a, Rab3a, Rab3gap2, Rab3il1,
Rab40b, Rab40c, Rab43, Rab4b, Rab5a, Rab5b, Rab5c, Rab6a, Rab7, Rab8a, Rab8b, Rabep1, Rabep2, Rabgap1, Rabgef1, Rabggtb, Rabl2, Rabl3, Rac1, Racgap1, Rad21, Rad23a, Rad23b, Rad51, Rad51ap1,
Rad51b, Rad51c, Rad51d, Rad52, Rad54b, Rad54l, Rad9a, Rad9b, Radil, Raf1, Rag1, Rai1, Ralb, Ralbp1, Ralgapa1, Ralgapb, Ralgps1, Raly, Ramp2, Ranbp10, Ranbp2, Ranbp3, Ranbp6, Ranbp9, Rangrf,
Rap1b, Rap1gap, Rap1gap2, Rap2a, Rapgef1, Rapgef2, Rapgef3, Rapgef4, Rapgef5, Rapsn, Rara, Rarb, Rarg, Rarres2, Rars2, Rasa2, Rasa4, Rasal2, Rasal3, Rasgef1b, Rasgrp3, Rasl10a, Rasl12, Rassf1, Rassf2,
Rassf5, Rassf7, Rassf8, Raver1, Rb1, Rb1cc1, Rbbp4, Rbbp5, Rbbp6, Rbbp8, Rbck1, Rbfa, Rbfox2, Rbis, Rbl1, Rbl2, Rbm10, Rbm11, Rbm12b1, Rbm12b2, Rbm14, Rbm15, Rbm15b, Rbm17, Rbm18,
Rbm19, Rbm20, Rbm24, Rbm25, Rbm26, Rbm27, Rbm33, Rbm39, Rbm4, Rbm42, Rbm43, Rbm46, Rbm47, Rbm48, Rbm4b, Rbm5, Rbm6, Rbm8a, Rbms1, Rbms2, Rbmx, Rbmx2, Rbp2, Rbpms, Rbpms2,
Rbsn, Rc3h2, Rcan1, Rcan2, Rcan3, Rcbtb2, Rcc1, Rcc2, Rccd1, Rcl1, Rcn1, Rcn3, Rcor1, Rcor2, Rcsd1, Rdh10, Rdh11, Rdh12, Rdh13, Rdh14, Rdh5, Rdm1, Rec114, Recql, Recql4,
Recql5, Reep4, Reep5, Reep6, Relch, Rell1, Rell2, Relt, Renbp, Repin1, Reps1, Rere, Resf1, Retn, Retreg2, Retreg3, Retsat, Rev1, Rev3l, Rex1bd, Rexo2, Rexo4, Rfc2, Rfc3, Rfc4,
Rfc5, Rfesd, Rflnb, Rfng, Rft1, Rftn1, Rfwd3, Rfx1, Rfx2, Rfx3, Rfx4, Rfx5, Rfx6, Rfx8, Rfxank, Rfxap, Rgcc, Rgl1, Rgl2, Rgma, Rgmb, Rgr, Rgs1, Rgs11, Rgs12,
Rgs18, Rgs2, Rgs22, Rgs3, Rgs4, Rgs5, Rgs8, Rgs9, Rgs9bp, Rgsl1, Rhbdd1, Rhbdd2, Rhbdd3, Rhbdl1, Rhcg, Rhd, Rheb, Rhebl1, Rhno1, Rhoa, Rhob, Rhobtb1, Rhobtb3, Rhof, Rhoh,
Rhoq, Rhot1, Rhot2, Rhpn1, Ric8b, Riiad1, Rilp, Rilpl2, Rimkla, Rims1, Rims2, Rin1, Ring1, Rint1, Riok3, Riox1, Ripk1, Ripk2, Ripor2, Rit1, Rita1, Rlim, Rmc1, Rmdn1, Rmi1,
Rmi2, Rmnd1, Rmp64, Rnase10, Rnase4, Rnaseh1, Rnaseh2a, Rnasek, Rnasel, Rnd1, Rnd3, Rnf10, Rnf11, Rnf111, Rnf112, Rnf113a2, Rnf114, Rnf115, Rnf121, Rnf122, Rnf123, Rnf126, Rnf13, Rnf130, Rnf135,
Rnf139, Rnf14, Rnf141, Rnf144b, Rnf145, Rnf146, Rnf149, Rnf152, Rnf157, Rnf185, Rnf19b, Rnf20, Rnf215, Rnf216, Rnf220, Rnf26, Rnf31, Rnf32, Rnf34, Rnf38, Rnf4, Rnf40, Rnf43, Rnf44, Rnf5,
Rnf7, Rnf8, Rnft1, Rnft2, Rngtt, Rnh1, Rnls, Rnmt, Rnpc3, Rnpep, Rnps1, Robo1, Robo2, Rock1, Rock2, Rogdi, Romo1, Ror2, Rora, Rorb, Rorc, Rp2, Rp9, Rpa1, Rpa3,
Rpain, Rpap3, Rpe, Rpf1, Rpf2, Rpgr, Rph3a, Rph3al, Rpia, Rpl10, Rpl11, Rpl13, Rpl13a, Rpl15, Rpl18a, Rpl19, Rpl21, Rpl22, Rpl22l1, Rpl23, Rpl23a, Rpl27, Rpl28, Rpl3, Rpl30,
Rpl34, Rpl35a, Rpl36, Rpl36a, Rpl37, Rpl37a, Rpl39, Rpl41, Rpl5, Rpl6, Rpl7, Rpl7a, Rpl7l1, Rpl9, Rplp0, Rplp2, Rpn1, Rpn2, Rpp14, Rpp38, Rpp40, Rprd1a, Rprd1b, Rprd2, Rps10,
Rps13, Rps14, Rps16, Rps18, Rps19, Rps19bp1, Rps2, Rps21, Rps23, Rps24, Rps26, Rps29, Rps3, Rps3a1, Rps6, Rps6ka1, Rps6ka2, Rps6ka3, Rps6ka5, Rps6ka6, Rps6kb1, Rps6kb2, Rps6kc1, Rps7, Rps8,
Rpsa, Rptor, Rpusd1, Rpusd2, Rpusd3, Rpusd4, Rragc, Rragd, Rras, Rras2, Rrbp1, Rreb1, Rrm1, Rrm2, Rrp1, Rrp1b, Rrp7a, Rrp9, Rrs1, Rsad1, Rsad2, Rsbn1, Rsbn1l, Rskr, Rsl1,
Rsph3a, Rsph3b, Rsph4a, Rspry1, Rsrc1, Rsrp1, Rtcb, Rtel1, Rtf1, Rtkn2, Rtl8b, Rtn3, Rtn4, Rtn4ip1, Rtraf, Rubcn, Rufy2, Rundc1, Rundc3b, Runx1t1, Runx3, Rusc1, Rusc2, Ruvbl1, Ruvbl2,
Rwdd1, Rwdd2b, Rwdd3, Rwdd4a, Rxra, Rxrb, Ryr3, S100a1, S100a10, S100a2, S100a4, S100a5, S100a6, S100a8, S100a9, S100g, S100pbp, S1pr1, S1pr2, Sack1b, Sack1e, Sack1h, Sacs, Sae1, Safb,
Safb2, Sall4, Samd10, Samd12, Samd13, Samd14, Samd15, Samd8, Samhd1, Samsn1, Samtor, Sanbr, Sap30, Sap30bp, Sap30l, Sapcd2, Sar1a, Sar1b, Saraf, Sarnp, Sars2, Sart1, Sart3, Sash1, Sat1,
Satb2, Sav1, Saxo2, Saxo4, Saxo6, Saysd1, Sbds, Sbk1, Sc5d, Scaf11, Scaf4, Scai, Scamp1, Scap, Scarb1, Scart2, Sccpdh, Scd1, Scel, Scfd1, Scfd2, Scgb1c1, Scgb3a1, Schip1, Sclt1,
Scly, Scmh1, Scml4, Scn1a, Scn1b, Scn2a, Scn3a, Scn5a, Scn8a, Scp2, Scpep1, Scrib, Scrn1, Scrn2, Scrn3, Scrt2, Scube1, Scube3, Scx, Scyl1, Scyl2, Sdad1, Sdc1, Sdc2, Sdc4,
Sdccag8, Sde2, Sdf4, Sdha, Sdhaf2, Sdhaf3, Sdhaf4, Sdhb, Sdhc, Sdk1, Sdr39u1, Sec11c, Sec13, Sec14l1, Sec14l2, Sec14l5, Sec16a, Sec16b, Sec22a, Sec22b, Sec23a, Sec23ip, Sec24a, Sec24d, Sec61a1,
Sec61a2, Sec61b, Sec61bl, Sec61g, Secisbp2, Sectm1b, Sel1l, Selenbp1, Selenof, Selenoh, Selenok, Selenom, Selenos, Selenot, Selenov, Selp, Selplg, Sema3a, Sema3b, Sema3c, Sema3d, Sema4a, Sema4c, Sema4d, Sema6a,
Sema6b, Sema6c, Sema6d, Senp1, Senp2, Senp3, Senp6, Senp7, Sephs1, Sephs2, Sepsecs, Septin14, Septin4, Septin9, Serbp1, Serf2, Serhl, Serinc1, Serinc3, Serp1, Serpina3b, Serpina3f, Serpina3g, Serpina3m, Serpina3n,
Serpinb12, Serpinb2, Serpinb3a, Serpinb6a, Serpinb9, Serpine1, Serpine2, Serpinf1, Serpini1, Sertad1, Sertad2, Sertad3, Sertad4, Sesn1, Sesn2, Sestd1, Set, Setbp1, Setd1a, Setd1b, Setd3, Setd5, Setd6, Setd7, Setdb2,
Setmar, Setx, Sez6, Sez6l2, Sf1, Sf3a2, Sf3b2, Sfi1, Sfmbt1, Sfpq, Sfr1, Sfrp1, Sfswap, Sft2d1, Sft2d2, Sfxn2, Sfxn3, Sfxn5, Sgca, Sgcb, Sgcg, Sgcz, Sgip1, Sgk1, Sgms1,
Sgms2, Sgo1, Sgpl1, Sgpp1, Sgsm1, Sgsm2, Sgsm3, Sgta, Sh2b2, Sh2d3c, Sh2d6, Sh3bgr, Sh3bgrl, Sh3bgrl2, Sh3bgrl3, Sh3bp1, Sh3bp2, Sh3bp4, Sh3bp5, Sh3bp5l, Sh3d19, Sh3gl1, Sh3gl2, Sh3glb1, Sh3kbp1,
Sh3pxd2a, Sh3rf3, Shank1, Shank3, Sharpin, Shb, Shc1, Shc2, Shc4, Shcbp1, Shcbp1l, Shisa3, Shisa5, Shisa7, Shisal1, Shkbp1, Shld1, Shmt1, Shmt2, Shoc2, Shpk, Shprh, Shroom3, Shroom4, Siah1a,
Siah1b, Siah3, Sidt2, Siglec1, Sik1, Sik2, Sik3, Sil1, Sim1, Sin3a, Sin3b, Sinhcaf, Sipa1l3, Sir2l1, Siral2, Sirpa, Sirt1, Sirt3, Sirt4, Siva1, Six1, Six2, Six3, Six4, Six5,
Six6, Ska1, Ska2, Skap1, Skap2, Skic3, Skic8, Skida1, Skp1, Skp2, Sla, Slain1, Slain2, Slbp, Slc10a3, Slc10a6, Slc11a1, Slc12a1, Slc12a2, Slc12a6, Slc12a9, Slc13a2, Slc13a3, Slc15a3, Slc15a4,
Slc15a5, Slc16a10, Slc16a14, Slc16a2, Slc16a3, Slc16a5, Slc16a7, Slc16a9, Slc17a5, Slc18a1, Slc19a1, Slc19a2, Slc1a2, Slc1a4, Slc1a5, Slc1a7, Slc20a1, Slc20a2, Slc22a23, Slc22a5, Slc24a4, Slc25a1, Slc25a10, Slc25a12, Slc25a13,
Slc25a16, Slc25a17, Slc25a19, Slc25a20, Slc25a22, Slc25a25, Slc25a26, Slc25a28, Slc25a29, Slc25a3, Slc25a32, Slc25a39, Slc25a4, Slc25a42, Slc25a44, Slc25a46, Slc25a5, Slc25a51, Slc25a53, Slc26a2, Slc26a4, Slc27a3, Slc27a6, Slc28a2, Slc28a3,
Slc29a1, Slc2a1, Slc2a13, Slc2a3, Slc2a4, Slc2a6, Slc2a8, Slc2a9, Slc30a1, Slc30a10, Slc30a7, Slc30a9, Slc31a1, Slc31a2, Slc33a1, Slc34a3, Slc35a1, Slc35a2, Slc35b1, Slc35b3, Slc35c1, Slc35e1, Slc35e3, Slc35f5, Slc35f6,
Slc35h1, Slc36a1, Slc37a1, Slc37a3, Slc38a1, Slc38a10, Slc38a12, Slc38a6, Slc38a7, Slc39a1, Slc39a10, Slc39a11, Slc39a13, Slc39a14, Slc39a2, Slc39a3, Slc39a6, Slc39a7, Slc39a9, Slc40a1, Slc41a1, Slc43a1, Slc44a2, Slc44a4, Slc45a3,
Slc45a4, Slc46a3, Slc49a4, Slc4a11, Slc4a1ap, Slc4a7, Slc50a1, Slc52a2, Slc52a3, Slc5a6, Slc66a2, Slc67a2, Slc68a2, Slc6a5, Slc6a6, Slc6a8, Slc6a9, Slc72a1, Slc75a1, Slc7a1, Slc7a11, Slc7a6os, Slc7a7, Slc9a1, Slc9a4,
Slc9a8, Slc9d1, Slco3a1, Slf1, Slf2, Slfn2, Slirp, Slit2, Slit3, Slitrk2, Slmap, Slpi, Slu7, Slx1b, Slx4, Slx4ip, Smad1, Smad2, Smad3, Smad4, Smad6, Smad7, Smap2, Smarca5, Smarcad1,
Smarcal1, Smarcc2, Smarcd3, Smarce1, Smc3, Smc4, Smc5, Smcr8, Smdt1, Smg6, Smg8, Smg9, Smim1, Smim10l1, Smim12, Smim13, Smim14, Smim18, Smim22, Smim3, Smim30, Smim45, Smim5, Smim7, Smim8,
Smn1, Smndc1, Smo, Smoc1, Smpd1, Smpd2, Smpd3, Smpd4, Smpdl3b, Smtn, Smtnl2, Smurf1, Smyd1, Smyd2, Smyd4, Snai1, Snai2, Snap23, Snap29, Snap47, Snapc1, Snapc3, Snapc5, Snapin, Sncb,
Snd1, Sned1, Snhg11, Snhg16, Snip1, Snph, Snrk, Snrnp200, Snrnp40, Snrnp48, Snrnp70, Snrpc, Snrpd1, Snrpd2, Snrpd3, Snrpg, Sntb1, Sntb2, Snu13, Snupn, Snx12, Snx13, Snx14, Snx15, Snx16,
Snx17, Snx18, Snx19, Snx20, Snx21, Snx25, Snx29, Snx30, Snx32, Snx33, Snx4, Snx5, Snx6, Snx8, Soat2, Sobp, Socs1, Socs4, Socs5, Sod2, Son, Sorbs2, Sord, Sorl1, Sort1,
Sos1, Sos2, Sox1, Sox11, Sox13, Sox17, Sox30, Sox4, Sox5, Sox9, Sp1, Sp2, Sp3, Sp4, Sp5, Sp9, Spaca6, Spag1, Spag5, Spag8, Spag9, Sparc, Sparcl1, Spart, Spast,
Spata2, Spata20, Spata24, Spata2l, Spata31e2, Spata32, Spata33, Spata6l, Spc24, Spc25, Spcs1, Spcs3, Spdya, Specc1, Speg, Spg11, Sphk1, Spi1, Spice1, Spidr, Spin2c, Spin4, Spink13, Spmip10, Spmip8,
Spns1, Spns2, Spns3, Spon1, Spopl, Spout1, Spp1, Sppl2a, Sppl2b, Sppl3, Spred1, Spred2, Spred3, Spring1, Sprr1a, Sprr2h, Sprr2k, Sprr3, Spry1, Spry2, Spry4, Spryd3, Spryd4, Spryd7, Spsb1,
Spsb3, Spsb4, Sptan1, Sptb, Sptbn1, Sptbn4, Sptlc1, Sptlc2, Sptssb, Spty2d1, Spx, Sqor, Sra1, Srbd1, Srcap, Srd5a1, Srebf1, Srf, Srgap1, Srgap2, Srgap3, Srl, Srm, Srp14, Srp19,
Srp9, Srpk1, Srpk2, Srpra, Srrm2, Srrt, Srsf1, Srsf10, Srsf11, Srsf3, Srsf4, Srsf6, Srsf7, Srsf9, Srxn1, Ss18l2, Ssb, Ssbp1, Ssbp2, Ssbp3, Ssc4d, Ssc5d, Ssh2, Ssna1, Sspo,
Ssr3, Ssr4, Ssxa1, St13, St18, St3gal2, St3gal6, St6gal1, St6galnac3, St6galnac5, St7l, St8sia4, Stab1, Stab2, Stac2, Stac3, Stag1, Stag2, Stag3, Stam, Stambp, Stambpl1, Stard10, Stard13, Stard3,
Stard3nl, Stard5, Stat3, Stat5a, Stat5b, Stat6, Stau2, Stc2, Steap2, Steap3, Stfa3, Stil, Stim1, Stim2, Sting1, Stip1, Stk11, Stk11ip, Stk25, Stk32a, Stk38, Stk38l, Stk39, Stk4, Stmn1,
Stmnd1, Stn1, Stom, Stoml1, Stoml2, Ston1, Ston2, Stox1, Stox2, Stpg1, Stpg2, Stra6, Strada, Stradb, Strap, Strip1, Strn3, Strn4, Stt3a, Stt3b, Stx11, Stx12, Stx16, Stx17, Stx18,
Stx4a, Stx5a, Stx7, Stx8, Stxbp3, Stxbp5, Stxbp5l, Styx, Styxl1, Sub1, Sucla2, Suclg1, Suds3, Sufu, Sugct, Sugp2, Sulf1, Sulf2, Sult4a1, Sult5a1, Sult6b2, Sumf1, Sumf2, Sumo1, Sumo2,
Sumo3, Sun1, Sun2, Suox, Supt20, Supt3, Supt4a, Supt5, Supt7l, Supv3l1, Surf6, Susd1, Susd3, Susd5, Suv39h1, Suz12, Sval3, Svbp, Svep1, Svil, Svop, Svopl, Swap70, Swi5, Swsap1,
Syde1, Syf2, Syncrip, Syne2, Syngr1, Syngr3, Syngr4, Synj2, Synpo, Synpo2l, Synrg, Sypl2, Sys1, Syt1, Syt12, Syt14, Szrd1, Tac4, Tacc2, Taco1, Tada1, Tada2b, Taf1, Taf10, Taf11,
Taf13, Taf1a, Taf1c, Taf3, Taf4, Taf4b, Taf5, Taf5l, Taf6, Taf6l, Taf7l, Taf9b, Tafa2, Tafa3, Tamm41, Tanc1, Tanc2, Tango2, Tango6, Tank, Taok1, Taok3, Tap2, Tapbp, Tapt1,
Tarbp1, Tardbp, Tarm1, Tars1, Tars2, Tars3, Tas1r1, Tasp1, Tatdn2, Tatdn3, Tax1bp1, Tax1bp3, Taz, Tbc1d1, Tbc1d10a, Tbc1d10b, Tbc1d10c, Tbc1d13, Tbc1d14, Tbc1d15, Tbc1d17, Tbc1d19, Tbc1d2, Tbc1d20, Tbc1d22b,
Tbc1d23, Tbc1d2b, Tbc1d31, Tbc1d32, Tbc1d8b, Tbc1d9b, Tbcb, Tbcc, Tbccd1, Tbcd, Tbce, Tbcel, Tbck, Tbk1, Tbkbp1, Tbl1xr1, Tbl2, Tbl3, Tbp, Tbpl1, Tbr1, Tbrg4, Tbx15, Tbx18, Tbx2,
Tbx20, Tbx3, Tbx4, Tbxas1, Tc2n, Tcaf1, Tcaim, Tcea1, Tceal1, Tceal5, Tceal7, Tceal8, Tceal9, Tceanc, Tceanc2, Tcerg1, Tcf12, Tcf24, Tcf25, Tcf3, Tcf4, Tcf7l2, Tchp, Tcof1, Tcp1,
Tcp11, Tcta, Tdg, Tdp1, Tdp2, Tdrd7, Tdrkh, Tdrp, Tead2, Tead3, Tec, Tecpr1, Tecpr2, Tecr, Tedc1, Tedc2, Tef, Tefm, Tekt2, Telo2, Ten1, Tenm3, Tenm4, Tent2, Tent4a,
Tent4b, Tent5b, Tepsin, Terf1, Terf2, Terf2ip, Tesc, Tesk2, Tesmin, Tespa1, Tet2, Tet3, Tex14, Tex15, Tex26, Tex261, Tex30, Tfam, Tfap4, Tfb1m, Tfb2m, Tfcp2, Tfdp2, Tfe3, Tfeb,
Tfec, Tfg, Tfip11, Tfpi, Tfpt, Tg, Tgfa, Tgfb3, Tgfbr3, Tgfbrap1, Tgif1, Tgif2, Tgm1, Tgm2, Tgoln1, Tgs1, Thada, Thap1, Thap12, Thap3, Thap4, Thap7, Thbd, Thbs1, Thbs2,
Thbs3, Them6, Thg1l, Thnsl1, Thoc1, Thoc2, Thoc3, Thoc7, Thop1, Thra, Thrap3, Thsd4, Thsd7b, Thumpd1, Thumpd2, Thy1, Thyn1, Tia1, Tiam1, Tiam2, Ticam1, Ticrr, Tigar, Tigd2, Tigd3,
Tigd5, Timcc, Timeless, Timm10, Timm13, Timm17a, Timm44, Timp2, Timp3, Tinagl1, Tinf2, Tiparp, Tiprl, Tirap, Tjp1, Tk2, Tlcd1, Tlcd2, Tlcd3a, Tlcd5, Tle1, Tle3, Tle4, Tle5, Tle6,
Tlk2, Tll1, Tll2, Tln1, Tln2, Tlnrd1, Tlr4, Tlr6, Tlr9, Tm2d2, Tm2d3, Tm4sf1, Tm9sf1, Tm9sf2, Tm9sf4, Tma16, Tma7, Tmbim1, Tmbim4, Tmbim6, Tmc6, Tmcc1, Tmcc2, Tmcc3, Tmco1,
Tmco6, Tmed1, Tmed10, Tmed2, Tmed3, Tmed4, Tmed5, Tmed8, Tmem106b, Tmem107, Tmem108, Tmem109, Tmem11, Tmem119, Tmem120b, Tmem121b, Tmem123, Tmem126a, Tmem126b, Tmem127, Tmem129, Tmem131l, Tmem132b, Tmem132d, Tmem135,
Tmem140, Tmem141, Tmem143, Tmem144, Tmem147, Tmem14a, Tmem154, Tmem158, Tmem160, Tmem161a, Tmem164, Tmem165, Tmem167, Tmem167b, Tmem168, Tmem170, Tmem170b, Tmem175, Tmem176a, Tmem176b, Tmem179b, Tmem183a, Tmem184c, Tmem185a, Tmem198,
Tmem198b, Tmem201, Tmem202, Tmem203, Tmem205, Tmem208, Tmem216, Tmem217, Tmem218, Tmem219, Tmem220, Tmem223, Tmem229b, Tmem230, Tmem237, Tmem25, Tmem253, Tmem256, Tmem258, Tmem259, Tmem260, Tmem263, Tmem266, Tmem267, Tmem268,
Tmem270, Tmem33, Tmem39b, Tmem40, Tmem41b, Tmem45a, Tmem50a, Tmem59, Tmem60, Tmem62, Tmem63a, Tmem63b, Tmem64, Tmem67, Tmem68, Tmem70, Tmem87a, Tmem87b, Tmem88, Tmem9, Tmem95, Tmem97, Tmem9b, Tmf1, Tmie,
Tmigd1, Tmigd3, Tmpo, Tmprss11a, Tmprss15, Tmsb10, Tmsb15b1, Tmsb15b2, Tmsb15l, Tmsb4x, Tmt1a, Tmtc3, Tmtc4, Tmub1, Tmub2, Tmx1, Tmx2, Tmx3, Tnc, Tnfaip2, Tnfaip3, Tnfaip6, Tnfaip8, Tnfaip8l3, Tnfrsf13b,
Tnfrsf14, Tnfrsf1a, Tnfrsf23, Tnfrsf26, Tnfrsf9, Tnfsf12, Tnfsf13, Tnfsf14, Tnfsf18, Tnfsf4, Tnfsfm13, Tnik, Tnip1, Tnip2, Tnip3, Tnk2, Tnks, Tnks2, Tnni2, Tnni3k, Tnnt1, Tnpo1, Tnrc18, Tnrc6a, Tnrc6b,
Tnrc6c, Tns1, Tns3, Tns4, Tob2, Tollip, Tom1l2, Tomm40, Tomm40l, Tomm5, Tomm7, Tomt, Top2a, Top2b, Top3a, Top3b, Topbp1, Tor1aip1, Tor1aip2, Tox4, Tpbg, Tpcn1, Tpcn2, Tpd52, Tpd52l1,
Tpgs1, Tph2, Tpk1, Tpm1, Tpm2, Tpm3, Tpm4, Tpmt, Tpp2, Tpr, Tprg1l, Tprkb, Tprn, Tpst1, Tpst2, Tpt1, Tpx2, Tra2a, Trabd, Trac, Tradd, Traf1, Traf2, Traf4, Traf5,
Traf7, Trafd1, Traip, Traj21, Traj23, Traj3, Traj32, Traj33, Tram1, Tram2, Trap1, Trappc11, Trappc13, Trappc14, Trappc2b, Trappc2l, Trappc3, Trappc5, Trappc6b, Trappc8, Trappc9, Trav16, Trav21-dv12, Trbc2, Trbj1-1,
Trbv1, Trbv12-1, Trem1, Trgv6, Triap1, Trib2, Tril, Trim13, Trim14, Trim16, Trim17, Trim2, Trim21, Trim23, Trim24, Trim25, Trim27, Trim32, Trim34a, Trim35, Trim37, Trim39, Trim41, Trim44, Trim45,
Trim47, Trim55, Trim56, Trim6, Trim63, Trim67, Trim68, Trim7, Trim8, Trio, Triobp, Trip4, Trip6, Triqk, Trir, Trit1, Trmo, Trmt1, Trmt10a, Trmt10b, Trmt44, Trmt5, Trmt6, Trmt61a, Trnau1ap,
Trnp1, Tro, Troap, Trp53bp1, Trp53inp1, Trp53inp2, Trp53rkb, Trpc3, Trpc4ap, Trpm1, Trpm2, Trpm4, Trpm5, Trpm7, Trpm8, Trps1, Trpv2, Trpv4, Trrap, Trub1, Trub2, Tsacc, Tsc1, Tsc22d1, Tsc22d2,
Tsc22d3, Tsc22d4, Tsen2, Tsen34, Tsen54, Tsfm, Tsg101, Tshz1, Tshz2, Tshz3, Tsn, Tsnaxip1, Tspan12, Tspan14, Tspan15, Tspan2, Tspan3, Tspan31, Tspan32, Tspan33, Tspan4, Tspan5, Tspan9, Tspyl1, Tspyl2,
Tspyl4, Tsr1, Tsr3, Tssc4, Tstd2, Ttbk2, Ttc1, Ttc14, Ttc16, Ttc17, Ttc19, Ttc21b, Ttc23, Ttc27, Ttc28, Ttc32, Ttc33, Ttc34, Ttc38, Ttc39b, Ttc39d, Ttc41, Ttc5, Ttc7, Ttc8,
Ttc9, Ttc9c, Ttf1, Tti1, Tti2, Ttl, Ttll11, Ttll5, Ttll7, Ttll9, Ttn, Ttyh3, Tuba1a, Tuba4a, Tubb2b, Tubb4b, Tubb5, Tubd1, Tube1, Tubg1, Tubgcp2, Tubgcp5, Tubgcp6, Tufm, Tulp2,
Tulp3, Tulp4, Tunar, Tusc2, Tusc3, Tut1, Tut7, Tvp23a, Tvp23b, Twnk, Twsg1, Txlna, Txlnb, Txlng, Txn2, Txndc11, Txndc12, Txndc16, Txndc9, Txnip, Txnl1, Txnl4a, Txnl4b, Txnrd1, Txnrd2,
Tyms, Tysnd1, Tyw1, Tyw2, Tyw3, Tyw5, Tzmp1, U2af1, U2af1l4, U2surp, U90926, Uap1, Uba1, Uba2, Uba52, Uba6, Uba7, Ubac1, Ubac2, Ubald1, Ubald2, Ubap1, Ubb, Ubc, Ube2a,
Ube2b, Ube2c, Ube2d2a, Ube2e2, Ube2e3, Ube2f, Ube2g1, Ube2h, Ube2j2, Ube2k, Ube2m, Ube2o, Ube2q1, Ube2ql1, Ube2r2, Ube2s, Ube2t, Ube2v1, Ube2v2, Ube3a, Ube3c, Ube4a, Ube4b, Ubfd1, Ubl3,
Ubl4a, Ubl7, Ublcp1, Ubn1, Ubn2, Ubp1, Ubr2, Ubr4, Ubr5, Ubtd1, Ubxn1, Ubxn11, Ubxn2a, Ubxn6, Uck2, Ucp2, Uevld, Ufc1, Ufd1, Ufl1, Ufm1, Ugcg, Ugdh, Uggt1, Uggt2,
Ugp2, Ugt1a6a, Ugt1a6b, Uhrf2, Ulbp1, Ulk1, Ulk2, Ulk4, Umad1, Unc13b, Unc50, Unc5b, Uncx, Upf1, Upf2, Upf3a, Upf3b, Upk1a, Upk3bl, Uprt, Uqcc1, Uqcc2, Uqcc3, Uqcr11, Uqcrc1,
Uqcrfs1, Uqcrh, Uqcrq, Urb1, Urb2, Urgcp, Urm1, Urod, Uros, Usb1, Use1, Usf2, Usf3, Ush2a, Ushbp1, Uso1, Usp1, Usp10, Usp11, Usp12, Usp13, Usp14, Usp15, Usp19, Usp2,
Usp20, Usp22, Usp28, Usp29, Usp31, Usp32, Usp34, Usp36, Usp38, Usp39, Usp4, Usp40, Usp42, Usp43, Usp44, Usp45, Usp47, Usp48, Usp49, Usp5, Usp54, Usp6nl, Usp8, Utp20, Utp23,
Utp25, Utp3, Utp6, Uvrag, Uxs1, Uxt, Vac14, Vamp1, Vamp2, Vamp3, Vamp4, Vamp5, Vangl1, Vapa, Vapb, Vars1, Vasn, Vasp, Vat1l, Vav3, Vbp1, Vcam1, Vcan, Vcp, Vcpkmt,
Vdac2, Vdac3, Vegfd, Veph1, Vezt, Vgf, Vgll4, Vil1, Vipas39, Vipr1, Vkorc1, Vkorc1l1, Vma12, Vma21, Vma22, Vmac, Vmn1r25, Vmn1r4, Vmn2r120, Vmp1, Vpreb1a, Vps11, Vps13a, Vps13b, Vps13c,
Vps13d, Vps18, Vps26a, Vps26b, Vps28, Vps29, Vps33a, Vps33b, Vps35, Vps36, Vps37a, Vps37c, Vps37d, Vps45, Vps4a, Vps4b, Vps50, Vps51, Vps52, Vps53, Vps54, Vps72, Vps8, Vps9d1, Vrk1,
Vrk3, Vstm2l, Vta1, Vti1a, Vti1b, Vwa1, Vwa3b, Vwc2, Vwf, Wac, Wap, Wapl, Wars1, Wasf1, Wasf2, Washc1, Washc2, Washc3, Washc4, Washc5, Wbp1, Wbp11, Wbp1l, Wbp2, Wbp4,
Wdcp, Wdfy1, Wdfy2, Wdfy3, Wdfy4, Wdpcp, Wdr1, Wdr11, Wdr12, Wdr13, Wdr17, Wdr18, Wdr19, Wdr24, Wdr25, Wdr26, Wdr31, Wdr35, Wdr37, Wdr38, Wdr4, Wdr43, Wdr44, Wdr45, Wdr45b,
Wdr47, Wdr48, Wdr5, Wdr53, Wdr55, Wdr59, Wdr5b, Wdr6, Wdr62, Wdr64, Wdr7, Wdr70, Wdr74, Wdr75, Wdr76, Wdr77, Wdr81, Wdr83, Wdr89, Wdr90, Wdr91, Wdr93, Wdr95, Wdsub1, Wdtc1,
Wee1, Wfdc17, Wfdc18, Wfs1, Whamm, Whrn, Wipf1, Wipf2, Wipi1, Wipi2, Wiz, Wls, Wnk1, Wnk2, Wnt1, Wnt11, Wnt3, Wnt5a, Wnt5b, Wnt6, Wnt9b, Wrap73, Wrn, Wsb2, Wscd2,
Wtap, Wtip, Wwox, Wwp1, Wwtr1, Xab2, Xbp1, Xirp1, Xkr6, Xlr3b, Xndc1, Xntrpc, Xpa, Xpnpep1, Xpnpep3, Xpo1, Xpo4, Xpo5, Xpo6, Xrcc1, Xrcc3, Xrcc4, Xrcc5, Xrcc6, Xrn1,
Xrn2, Xxylt1, Xylt2, Yap1, Yars1, Ybx1, Ybx2, Ydjc, Yeats2, Yeats4, Yif1a, Yipf2, Yipf4, Yipf5, Yipf6, Yjefn3, Yju2, Yju2b, Ykt6, Yme1l1, Ypel2, Ypel5, Yrdc, Ythdc1, Ythdf1,
Ythdf3, Ywhag, Ywhah, Ywhaz, Yy1, Yy2, Zbed3, Zbed4, Zbtb10, Zbtb11, Zbtb14, Zbtb17, Zbtb18, Zbtb20, Zbtb21, Zbtb22, Zbtb24, Zbtb25, Zbtb26, Zbtb3, Zbtb34, Zbtb37, Zbtb38, Zbtb39, Zbtb40,
Zbtb41, Zbtb44, Zbtb45, Zbtb5, Zbtb6, Zbtb7a, Zbtb7b, Zbtb8a, Zbtb8b, Zbtb8os, Zc2hc1a, Zc3h10, Zc3h12a, Zc3h13, Zc3h14, Zc3h15, Zc3h18, Zc3h3, Zc3h4, Zc3h6, Zc3h7a, Zc3hav1l, Zc4h2, Zcchc10, Zcchc14,
Zcchc17, Zcchc18, Zcchc2, Zcchc7, Zcchc8, Zcwpw1, Zdbf2, Zdhhc1, Zdhhc12, Zdhhc13, Zdhhc21, Zdhhc24, Zdhhc25, Zdhhc5, Zdhhc6, Zdhhc9, Zeb2, Zer1, Zfand1, Zfand2a, Zfand2b, Zfand4, Zfand5, Zfand6, Zfas1,
Zfhx2, Zfhx4, Zfp1003, Zfp1004, Zfp1005, Zfp1006, Zfp1008, Zfp101, Zfp105, Zfp106, Zfp11, Zfp110, Zfp111, Zfp119a, Zfp119b, Zfp12, Zfp120, Zfp141, Zfp142, Zfp143, Zfp146, Zfp148, Zfp157, Zfp160, Zfp174,
Zfp184, Zfp189, Zfp2, Zfp207, Zfp213, Zfp217, Zfp219, Zfp235, Zfp236, Zfp248, Zfp251, Zfp266, Zfp273, Zfp275, Zfp276, Zfp277, Zfp280b, Zfp280c, Zfp280d, Zfp281, Zfp292, Zfp3, Zfp30, Zfp300, Zfp316,
Zfp318, Zfp319, Zfp322a, Zfp324, Zfp326, Zfp334, Zfp335, Zfp341, Zfp345, Zfp346, Zfp354a, Zfp354b, Zfp354c, Zfp358, Zfp36, Zfp362, Zfp365, Zfp367, Zfp369, Zfp36l1, Zfp37, Zfp383, Zfp384, Zfp385b, Zfp385c,
Zfp386, Zfp39, Zfp40, Zfp408, Zfp410, Zfp414, Zfp418, Zfp420, Zfp423, Zfp426, Zfp438, Zfp442, Zfp444, Zfp446, Zfp449, Zfp451, Zfp454, Zfp457, Zfp458, Zfp46, Zfp467, Zfp473, Zfp503, Zfp507, Zfp51,
Zfp511, Zfp512, Zfp512b, Zfp516, Zfp521, Zfp523, Zfp524, Zfp526, Zfp532, Zfp536, Zfp54, Zfp553, Zfp558, Zfp563, Zfp568, Zfp57, Zfp574, Zfp58, Zfp583, Zfp595, Zfp597, Zfp598, Zfp599, Zfp605, Zfp607b,
Zfp61, Zfp617, Zfp619, Zfp622, Zfp623, Zfp629, Zfp638, Zfp639, Zfp644, Zfp646, Zfp65, Zfp652, Zfp655, Zfp658, Zfp661, Zfp663, Zfp667, Zfp668, Zfp672, Zfp677, Zfp68, Zfp687, Zfp691, Zfp692, Zfp7,
Zfp707, Zfp708, Zfp709, Zfp710, Zfp712, Zfp715, Zfp729a, Zfp729b, Zfp740, Zfp746, Zfp747, Zfp763, Zfp764, Zfp764l1, Zfp773, Zfp784, Zfp787, Zfp788, Zfp791, Zfp799, Zfp800, Zfp808, Zfp809, Zfp810, Zfp82,
Zfp820, Zfp821, Zfp825, Zfp827, Zfp839, Zfp84, Zfp846, Zfp865, Zfp866, Zfp867, Zfp868, Zfp87, Zfp871, Zfp872, Zfp879, Zfp91, Zfp932, Zfp935, Zfp937, Zfp938, Zfp942, Zfp944, Zfp945, Zfp948, Zfp949,
Zfp950, Zfp951, Zfp957, Zfp958, Zfp959, Zfp960, Zfp961, Zfp963, Zfp970, Zfp971, Zfp974, Zfp975, Zfp976, Zfp977, Zfp994, Zfp995, Zfpl1, Zfpm1, Zfr, Zfr2, Zfyve1, Zfyve16, Zfyve19, Zfyve21, Zfyve26,
Zgpat, Zgrf1, Zhx1, Zhx2, Zhx3, Zic1, Zic3, Zim1, Zkscan14, Zkscan16, Zkscan17, Zkscan2, Zkscan3, Zkscan5, Zkscan6, Zmat1, Zmat2, Zmat4, Zmiz2, Zmym1, Zmym2, Zmym5, Zmym6, Zmynd8, Znfx1,
Zng1, Znhit1, Znhit3, Znrd2, Znrf1, Znrf2, Znrf3, Znrf4, Zpr1, Zranb1, Zranb3, Zscan2, Zscan22, Zscan25, Zscan26, Zscan30, Zswim1, Zswim3, Zswim4, Zswim5, Zswim7, Zswim8, Zw10, Zwint, Zxdc,
Zyx, Zzef1, Zzz3

Transcription factor: Pbx1 (pre B cell leukemia homeobox 1)
